Organism: Gallus gallus
Source: Gene Ontology annotations
Aspect: biological process
Evidence codes: IBA biological aspect of ancestor; IEA electronic annotation

Genes annotated directly (1):
- TMEM65 (transmembrane protein 65): involved in, IBA

Genes annotated directly: involved in, IEA (5):
AGT, DSG2, EHD3, NKX2-5, TNNI3K

Further genes annotated to more specific terms (3):
- GJA5 (gap junction protein alpha 5)
- ANK2 (ankyrin 2)
- RYR2 (ryanodine receptor 2)

GO term: regulation of cardiac conduction
Any process that modulates the frequency, rate or extent of cardiac conduction.
Identifier: GO:1903779
Parent terms: is a regulation of heart contraction
Regulates: regulates cardiac conduction
Child terms with annotated genes: regulation of atrial cardiac muscle cell action potential (3)
